ZNF493 (Homo sapiens): relations recorded in curated interaction databases

ZNF493 interacts with CENPH (IntAct/BioGRID) [PMID 32296183]; MESD (IntAct/BioGRID) [PMID 32296183]; RPL27A (BioGRID) [PMID 33961781].